Phenotype: Tendon xanthomatosis
Species: Homo sapiens
Database: Human Phenotype Ontology gene annotations
Description: The presence of xanthomas (intra-and extra-cellular accumulations of cholesterol) extensor tendons (typically over knuckles, Achilles tendon, knee, and elbows).
Identifier: HP:0010874
Synonyms: Tendon xanthomas
Parent terms: is a Xanthomatosis; is a Abnormal tendon morphology

Genes with this phenotype in their diseases (14):
- TTPA (alpha tocopherol transfer protein): familial isolated deficiency of vitamin E (OMIM:277460)
- APOA2 (apolipoprotein A2): hypercholesterolemia, familial, 1 (OMIM:143890)
- GHR (growth hormone receptor): hypercholesterolemia, familial, 1 (OMIM:143890)
- LDLRAP1 (low density lipoprotein receptor adaptor protein 1): Homozygous familial hypercholesterolemia (ORPHA:391665, occasional); hypercholesterolemia, familial, 4 (OMIM:603813, 3/3)
- PPP1R17 (protein phosphatase 1 regulatory subunit 17): hypercholesterolemia, familial, 1 (OMIM:143890)
- EPHX2 (epoxide hydrolase 2): hypercholesterolemia, familial, 1 (OMIM:143890)
- CYP27A1 (cytochrome P450 family 27 subfamily A member 1): Cerebrotendinous xanthomatosis (ORPHA:909, frequent); cerebrotendinous xanthomatosis (OMIM:213700)
- ABCG8 (ATP binding cassette subfamily G member 8): Homozygous familial hypercholesterolemia (ORPHA:391665, occasional)
- APOB (apolipoprotein B): Homozygous familial hypercholesterolemia (ORPHA:391665, occasional)
- APOE (apolipoprotein E): Dysbetalipoproteinemia (ORPHA:412, frequent)
- LDLR (low density lipoprotein receptor): Homozygous familial hypercholesterolemia (ORPHA:391665, occasional); hypercholesterolemia, familial, 1 (OMIM:143890)
- APOA1 (apolipoprotein A1): hypoalphalipoproteinemia, primary, 2 (OMIM:618463, 1/5)
- PCSK9 (proprotein convertase subtilisin/kexin type 9): Homozygous familial hypercholesterolemia (ORPHA:391665, occasional); hypercholesterolemia, autosomal dominant, 3 (OMIM:603776)
- ABCG5 (ATP binding cassette subfamily G member 5): Homozygous familial hypercholesterolemia (ORPHA:391665, occasional); sitosterolemia 2 (OMIM:618666, 11/11)
